Organism: Homo sapiens
Source: Rat Genome Database disease ontology annotations
Evidence codes: EXP inferred from experiment; IAGP association of genotype and phenotype; IEP expression pattern; ISO sequence orthology

Genes annotated directly (11):
- ASPN (asporin): EXP from CTD; IAGP from OMIM
- BDNF (brain derived neurotrophic factor): IEP PMID:37888810
- CCR2 (C-C motif chemokine receptor 2): ISO PMID:24462503
- CILP (cartilage intermediate layer protein): EXP from CTD; IAGP from ClinVar | susceptibility, IAGP from OMIM
- COL11A1 (collagen type XI alpha 1 chain): EXP from CTD; IAGP from OMIM; IAGP from ClinVar PMID:17576681; 2 more
- COL1A1 (collagen type I alpha 1 chain): IAGP PMID:15994869
- COL9A3 (collagen type IX alpha 3 chain): EXP from CTD; IAGP from OMIM; IAGP from ClinVar PMID:25741868
- GDNF (glial cell derived neurotrophic factor): IEP PMID:37888810
- HIF1A (hypoxia inducible factor 1 subunit alpha): ISO PMID:21243740
- MIR155 (microRNA 155): IEP PMID:27227700 | treatment, ISO PMID:27227700
- THBS2 (thrombospondin 2): EXP from CTD; IAGP from ClinVar PMID:28492532 | susceptibility, IAGP from OMIM

Shown not to apply (1):
- COL1A1 : no association, IAGP PMID:18694864

Further genes annotated to more specific terms (15):
AKT1 APOA4 CTSL CX3CL1 CX3CR1 GC HTR2A IGF1 IL33 IL33R KMT2D MIR223 TNF TNFRSF1B VDR

Disease: Intervertebral Disc Disease
Identifier: DOID:9000585
Synonyms: IDD; INTERVERTEBRAL DISC DISORDER; THBS2-RELATED CONDITION
Parent terms: is a degenerative disc disease
Child terms with annotated genes: Intervertebral Disc Displacement (18)
